GO term: polar microtubule
Species: Canis lupus familiaris
Database: Gene Ontology annotations
Description: Any of the spindle microtubules that come from each pole and overlap at the spindle midzone. This interdigitating structure consisting of antiparallel microtubules is responsible for pushing the poles of the spindle apart.
Identifier: GO:0005827
Synonyms: pole-to-pole microtubule
Parent terms: is a spindle microtubule; part of spindle pole
Aspect: cellular component
Evidence codes: IBA biological aspect of ancestor; IEA electronic annotation; ISS sequence or structural similarity

Genes annotated directly (3):
- KLHL21 (kelch like family member 21): located in, IEA
- KLHL22 (kelch like family member 22): is active in, IBA | located in, IEA
- TUBG1 (tubulin, gamma 1): located in, IEA; ISS
